Organism: Homo sapiens
Source: Enrichr library PFOCR Pathways 2023
Set type: genes read from a pathway figure of a published paper
Resource: https://pfocr.wikipathways.org/

Genes (10):
BAMBI BMPR2 FST IFNG LTBP1 NODAL RBX1 RBX1-PS SMAD4 THBS1

Set: PMC5343325 F4
Study: PMC5343325
